Organism: Saccharomyces cerevisiae
Source: YeastEnrichr library GO Biological Process 2018
Set type: genes annotated to a Gene Ontology biological process

Genes (34):
- BMS1 (GTPase BMS1)
- BRX1 (ribosome biogenesis protein BRX1)
- BUD21 (Bud21p)
- DBP8 (ATP-dependent RNA helicase DBP8)
- DIP2 (snoRNA-binding rRNA-processing protein DIP2)
- EMG1 (18S rRNA pseudouridine methyltransferase)
- ESF2 (RNA-binding ATPase activator ESF2)
- FCF1 (rRNA-processing protein FCF1)
- FCF2 (Fcf2p)
- LOC1 (Loc1p)
- MPP10 (rRNA-processing protein MPP10)
- MRD1 (RNA-binding ribosome biosynthesis protein MRD1)
- NOC4 (ribosome biosynthesis protein NOC4)
- NOP14 (snoRNA-binding rRNA-processing protein NOP14)
- NOP19 (Nop19p)
- NOP58 (RNA-processing protein NOP58)
- NOP9 (RNA-binding RNA processing protein NOP9)
- PNO1 (Pno1p)
- PWP2 (snoRNA-binding rRNA-processing protein PWP2)
- RCL1 (rRNA-processing endoribonuclease)
- RLP7 (Rlp7p)
- ROK1 (RNA-dependent ATPase ROK1)
- RRP5 (Rrp5p)
- SAS10 (rRNA-processing protein SAS10)
- TOM1 (E3 ubiquitin-protein ligase TOM1)
- UTP10 (snoRNA-binding rRNA-processing protein UTP10)
- UTP11 (rRNA-processing protein UTP11)
- UTP13 (U3 snoRNA-associated protein UTP13)
- UTP14 (Utp14p)
- UTP18 (Utp18p)
- UTP20 (Utp20p)
- UTP23 (rRNA-binding ribosome biosynthesis protein UTP23)
- UTP6 (snoRNA-binding rRNA-processing protein UTP6)
- UTP7 (Utp7p)

Set: rRNA 5'-end processing (GO:0000967)
